Organism: Homo sapiens
Source: CellMarker 2.0
Tissue: Embryoid body
Condition: normal

Marker genes (1):
- FOXD3 (forkhead box D3): experiment (PMID 33586340)

Cell type: Neural plate cell, Embryoid body
Papers: Myogenesis modelled by human pluripotent stem cells: a multi-omic study of Duchenne myopathy early onset. Journal of cachexia, sarcopenia and muscle 2021 (PMID 33586340)
